Talipes equinovarus
Homo sapiens, Enrichr library Rare Diseases AutoRIF Gene Lists

Set type: genes associated with a disease
Resource: https://amp.pharm.mssm.edu/geneshot/

Genes (292):
RBM10, PKHD1, PIGN, CHAT, DGCR2, STRADA, SLC26A2, HGF, KIN, TNNC2, ALG12, TNNT1, DNMT3A, FZD3, BCL6, BID, F5, AFP, UBC, NCOR2, NF1, NAT1, DLX1, MSC, SCT,
COL3A1, PTER, STRAP, GSC, MSN, BCR, PALM, TXNL4A, GAN, CHUK, CELSR3, TGFBR1, HOXA9, CCK, SORCS1, IGF1R, LAT, RYR2, HOXC10, PHAX, TGFB3, NSD1, AGA, BIK, VIP,
VANGL2, BLTP1, RHOA, WNT7A, TGFBR2, GAST, COL2A1, EN1, C2, NKX3-2, EFTUD2, CFL1, DLX2, POMC, POLI, CHRND, FLNB, DAO, PSMD12, SCN4A, KAT6B, BRIP1, CAST, ENPP1, ACE,
VEGFC, KY, CHIA, CYP2A6, FAS, CASP10, PLOD2, DSE, RAPSN, COG8, ANXA3, PIEZO2, IGF2, MYH3, WNK4, LMNA, VCAN, TAT, HP, SAG, SYNE1, DBP, FOXN3, NCAM2, CD55,
TPM1, SKI, CYP1A2, COL5A2, MARCO, MYOD1, SMAD3, MYH8, MTR, CHRNA1, CFLAR, RBM5, SOX10, TPM3, RET, BAX, GCH1, MSX1, SF3B4, PITX1, EZH2, RIDA, ARSA, COL1A2, FLNA,
GSTT1, STAR, FBN2, GFAP, PURA, ASS1, TOR1A, ABL1, CXCR4, SMC5, SPARC, CYP1B1, GAL, SCARF2, RIPPLY2, CUL3, HOXD11, CHRNG, MMP7, ACTA1, HOXC13, NAT2, SNRPB, TRPV4, TRIO,
STS, HNF1B, TBX2, PAFAH1B1, TGFB2, GDNF, POMT1, BROX, BCOR, CNTN1, CHST14, CIC, NAV1, CD34, PIP, EFEMP2, APAF1, COIL, TPM2, WNK1, TRAC, FAM20C, CASP8, CASP3, HOXC12,
EFS, CD46, TNNT3, SRF, ALG9, LAMC3, TERT, FES, TSC2, MAL, GLI3, CYP1A1, DCTD, B3GALT6, CFP, POLE, NGFR, LAMA2, COL1A1, PHGDH, CREBBP, MTHFR, GDF5, FADD, TSC1,
FH, KIT, LIMK1, NAIP, SACS, EPHX1, KARS1, SRA1, DOK7, FHL1, WNK3, FLT4, CHST3, HOXC11, UPF3B, DMPK, CRP, JUND, AARS1, TBX4, SMN1, FKBP10, HYLS1, NUMB, ROCK2,
IGFBP3, OSR1, DBT, SRY, TNF, SPTAN1, RYR1, KLHL3, HOXD10, DOLK, POR, TANK, AIDA, GLE1, EIF4A3, MYBPC1, NACA2, GTF3C3, HOXD13, NSF, PAM, IVD, GAMT, EPHA4, CAND2,
PKD2, STK39, DHCR24, GSTM1, COL9A1, POLK, ZNF664, GDAP1, C5, XIAP, RYR3, TMEM123, MTM1, SOX9, TNNI2, REN, MARS1, CASP9, DMD, TANC2, FBN1, FGD4, SMOC1, MYH4, APOA2,
HOXD12, SRI, FREM1, FOS, LBP, MOS, CCS, CDKN1A, NCR2, FOXP3, BAD, ARC, SMAD2, CD59, CTNNB1, KPNA2, BOLL
